cardiolipin metabolic pathway
Homo sapiens, Rat Genome Database Pathway Ontology annotations

Those metabolic reactions involved in the synthesis, utilization and/or degradation of cardiolipin. The molecule is derived from phosphatidylglycerol as an immature cardiolipin, and further remodeled by phospholipases. Cardiolipin is important for a range of mitochondrial functions.

Identifier: PW:0001344
Parent terms: is a phosphatidylglycerol metabolic pathway
Child terms with annotated genes: cardiolipin biosynthetic pathway (4)
Evidence codes: TAS traceable author statement

Genes annotated directly (6):
- CYCS (cytochrome c, somatic): TAS PMID:24769127
- TMEM256-PLSCR3 (TMEM256-PLSCR3 readthrough (NMD candidate)): TAS PMID:24769127
- CKMT1B (creatine kinase, mitochondrial 1B): TAS PMID:24769127
- TAFAZZIN (tafazzin, phospholipid-lysophospholipid transacylase): TAS PMID:24769127
- CKMT1A (creatine kinase, mitochondrial 1A): TAS PMID:24769127
- NME4 (NME/NM23 nucleoside diphosphate kinase 4): TAS PMID:24769127

Further genes annotated to more specific terms (4):
CRLS1, PGS1, PTPMT1, TAMM41
